modulation by host of symbiont transcription (GO:0052472)
Mus musculus, miEAA, GO Annotations indirect mature

microRNAs (1):
mmu-miR-30e-5p
